Organism: Homo sapiens
Source: Human Phenotype Ontology gene annotations

Genes with this phenotype in their diseases (17):
- HLA-DRB1 (major histocompatibility complex, class II, DR beta 1): Sarcoidosis (ORPHA:797, occasional)
- FOXC2 (forkhead box C2): lymphedema-distichiasis syndrome (OMIM:153400, 1/6)
- ADAMTS3 (ADAM metallopeptidase with thrombospondin type 1 motif 3): Hennekam syndrome (ORPHA:2136, occasional)
- CCBE1 (collagen and calcium binding EGF domains 1): Hennekam syndrome (ORPHA:2136, occasional)
- PTPN11 (protein tyrosine phosphatase non-receptor type 11): Noonan syndrome 1 (OMIM:163950, 1/18)
- CBL (Cbl proto-oncogene): CBL-related disorder (OMIM:613563, occasional)
- FAT4 (FAT atypical cadherin 4): Hennekam syndrome (ORPHA:2136, occasional)
- TSC1 (TSC complex subunit 1): Lymphangioleiomyomatosis (ORPHA:538, frequent)
- PIEZO1 (piezo type mechanosensitive ion channel component 1 (Er blood group)): lymphatic malformation 6 (OMIM:616843, 2/10)
- ALG14 (ALG14 UDP-N-acetylglucosaminyltransferase subunit): myopathy, epilepsy, and progressive cerebral atrophy (OMIM:619036, 1/5)
- BTNL2 (butyrophilin like 2): Sarcoidosis (ORPHA:797, occasional)
- EPHB4 (EPH receptor B4): lymphatic malformation 7 (OMIM:617300, 6/10)
- KIF11 (kinesin family member 11): Microcephaly-chorioretinopathy-lymphedema syndrome (ORPHA:2526, occasional)
- ACTA1 (actin alpha 1, skeletal muscle): congenital myopathy 2c, severe infantile, autosomal dominant (OMIM:620278, 1/1)
- MAP2K1 (mitogen-activated protein kinase kinase 1): Noonan syndrome 1 (OMIM:163950, 1/18)
- TSC2 (TSC complex subunit 2): Lymphangioleiomyomatosis (ORPHA:538, frequent)
- BRAF (B-Raf proto-oncogene, serine/threonine kinase): Noonan syndrome 1 (OMIM:163950, 1/18)

Phenotype: Chylothorax
Accumulation of excessive amounts of lymphatic fluid (chyle) in the pleural cavity.
Identifier: HP:0010310
Parent terms: is a Pleural effusion
